Organism: Mus musculus
Source: Alliance of Genome Resources disease annotations
Evidence codes: IEA electronic annotation

Associated genes (1):
- Kras (Kras proto-oncogene, GTPase): marker via orthology, IEA based on KRAS (Hsa)

Disease: fibrillary astrocytoma
A malignant astrocytoma that is characterized as a low grade astrocytoma and has material basis in neoplastic astrocytes.
Identifier: DOID:6726
Synonyms: fibrillary astrocytic tumors; fibrillary astrocytomas; fibrous astrocytoma
Parent terms: is a malignant astrocytoma
